Organism: Homo sapiens
Source: miEAA, NPInter precursor

microRNAs (3):
- hsa-mir-107
- hsa-mir-216b
- hsa-mir-98

microRNA set: PPP2R5E
